Amycolatopsis methanolica: curated Gene Ontology annotations
Source: UniProt-GOA
Evidence codes: IDA direct assay

methanol oxidation (biological process, GO:0015946)
- mno (Methanol:N,N-dimethyl-4-nitrosoaniline oxidoreductase): involved in, IDA PMID:8449887

NADPH binding (molecular function, GO:0070402)
- mno: enables, IDA PMID:8449887

magnesium ion binding (molecular function, GO:0000287)
- mno: enables, IDA PMID:8449887

oxidoreductase activity (molecular function, GO:0016491)
- mno: enables, IDA PMID:8449887

zinc ion binding (molecular function, GO:0008270)
- mno: enables, IDA PMID:8449887
